GO term: apoptosome
Species: Canis lupus familiaris
Database: Gene Ontology annotations
Description: A multisubunit protein complex involved in the signaling phase of the apoptotic process. In mammals it is typically composed of seven Apaf-1 subunits bound to cytochrome c and caspase-9. A similar complex to promote apoptosis is formed from homologous gene products in other eukaryotic organisms.
Identifier: GO:0043293
Parent terms: is a protein-containing complex; part of cytosol
Aspect: cellular component
Evidence codes: IEA electronic annotation

Genes annotated directly (3):
- CASP9 (caspase 9): part of, IEA
- CYCS (cytochrome c, somatic): part of, IEA
- APAF1 (apoptotic peptidase activating factor 1): part of, IEA
